Organism: Homo sapiens
Source: Enrichr library BioPlex 2017
Set type: proteins that physically interact with the named protein or belong to its complex
Resource: http://bioplex.hms.harvard.edu/

Genes (17):
HOXC4 LIMS1 KIR2DS2 DLK2 GGA1 CORO1A MANSC1 PACC1 TRIM11 CCDC68 VIPR2 TEX35 CD79B TSKS WIPI2 WASHC3 TUFT1

Set: RABGAP1
